SATB1 (SATB homeobox 1)
Homo sapiens, LncTarD

Negatively regulated targets (1):
- UCA1 (urothelial cancer associated 1): Breast cancer, epigenetic regulation, cell growth(-);cell survival(-); PMID 27697109
